Organism: Drosophila melanogaster
Source: Alliance of Genome Resources curated wild-type expression

Genes expressed here (1):
- fru (fruitless): (adult stage, in situ reporter) PMID:20832311; (adult stage, in situ reporter) PMID:18786359

Structure: adult fruitless pIP-d neuron
Adult fruitless neuron with its soma in the lateral brain (Kimura et al., 2005). It develops from neuroblast VPNd2 (Ito et al., 2013).
Identifier: FBbt:00110485
Synonyms: adult fruitless Lv1 + Ld; fru-pIP-d; pIP-d neuron
Parent terms: is a fruitless expressing neuron; is a adult VPNd2 lineage neuron
